Organism: Arabidopsis thaliana
Source: Gene Ontology annotations
Aspect: molecular function
Evidence codes: IBA biological aspect of ancestor; IEA electronic annotation

Genes annotated directly (1):
- OTC: enables, IEA; IBA

GO term: ornithine carbamoyltransferase activity
Catalysis of the reaction: carbamoyl phosphate + L-ornithine = phosphate + L-citrulline.
Identifier: GO:0004585
Parent terms: is a carboxyl- or carbamoyltransferase activity
